Organism: Rattus norvegicus
Source: Rat Genome Database disease ontology annotations
Evidence codes: ISO sequence orthology; ISS sequence or structural similarity

Genes annotated directly (4):
- Slc6a8 (solute carrier family 6 member 8): ISO from OMIM; ISO from CTD PMID:11326334; ISO from ClinVar PMID:11326334; 1 more
- Syne1 (spectrin repeat containing nuclear envelope protein 1): ISO from ClinVar PMID:26467025
- Trpv4 (transient receptor potential cation channel, subfamily V, member 4): ISO from ClinVar PMID:25741868
- Zfp92 (ZFP92 zinc finger protein): ISO from ClinVar PMID:10480214

Disease: cerebral creatine deficiency syndrome 1
A cerebral creatine deficiency syndrome that is characterized by mental retardation, severe speech delay, behavioral abnormalities and seizures, has material basis in mutation in the SLC6A8 gene on chromosome Xq28.
Identifier: DOID:0050800
Synonyms: CCDS1; creatine deficiency syndrome 1; creatine deficiency, X-linked; creatine transporter defect; creatine transporter deficiency; SLC6A8-related creatine transporter deficiency
Parent terms: is a cerebral creatine deficiency syndrome; is a Metabolic Brain Diseases, Inborn; is a X-Linked Intellectual Developmental Disorders
